Anhidrosis
Homo sapiens, DisGeNET, all sources

UMLS: C0003028
Class: Disease or Syndrome

Score 0.1 to 0.3 (22):
- NGF (nerve growth factor)
- NTRK1 (neurotrophic receptor tyrosine kinase 1)
- EDA (ectodysplasin A)
- ITPR2 (inositol 1,4,5-trisphosphate receptor type 2)
- SCN9A (sodium voltage-gated channel alpha subunit 9)
- KIF1A (kinesin family member 1A)
- BCS1L (BCS1 ubiquinol-cytochrome c reductase complex chaperone)
- ERCC8 (ERCC excision repair 8, CSA ubiquitin ligase complex subunit)
- ERCC6 (ERCC excision repair 6, chromatin remodeling factor)
- FUCA1 (alpha-L-fucosidase 1)
- NFKBIA (NFKB inhibitor alpha)
- TP63 (tumor protein p63)
- SPTLC2 (serine palmitoyltransferase long chain base subunit 2)
- EDAR (ectodysplasin A receptor)
- COQ2 (coenzyme Q2, polyprenyltransferase)
- MBTPS2 (membrane bound transcription factor peptidase, site 2)
- RETREG1 (reticulophagy regulator 1)
- NGLY1 (N-glycanase 1)
- PERP (p53 apoptosis effector related to PMP22)
- WNK1 (WNK lysine deficient protein kinase 1)
- EDARADD (EDAR associated via death domain)
- TRPV3 (transient receptor potential cation channel subfamily V member 3)

Score below 0.1, mostly text-mined (15):
- IKBKG (inhibitor of nuclear factor kappa B kinase regulatory subunit gamma)
- ORAI1 (ORAI calcium release-activated calcium modulator 1)
- CEACAM5 (CEA cell adhesion molecule 5)
- SPP1 (secreted phosphoprotein 1)
- STIM1 (stromal interaction molecule 1)
- CRLF1 (cytokine receptor like factor 1)
- GAL3ST1 (galactose-3-O-sulfotransferase 1)
- SLC35A1 (solute carrier family 35 member A1)
- CASZ1 (castor zinc finger 1)
- ANO1 (anoctamin 1)
- COG6 (component of oligomeric golgi complex 6)
- NAA50 (N-alpha-acetyltransferase 50, NatE catalytic subunit)
- DCD (dermcidin)
- VPS13B (vacuolar protein sorting 13 homolog B)
- CST12P (cystatin 12, pseudogene)
